Malondialdehyde
Homo sapiens, Harmonizome dataset CTD Gene-Chemical Interactions

Link: http://ctdbase.org/detail.go?type=chem&acc=D008315
Set type: chemical
Association: gene-chemical associations by manual literature curation
Measurement: association by literature curation

Genes (30):
ABCA1, ACTA2, AGT, ALB, ALDH1A1, ALDH2, ALDH3A1, ALDH3B1, ATP7B, CAT, CD36, CP, CYBB, EEF2, EPO, FOXO3, H6PD, HMOX1, IFNG, IL1RN, IL2, MAPK8, MAPT, MYB, NFE2L2,
NOS2, PON1, PON3, SIRT1, SOD1
